Naive CD4+ T cell, lymph node
Homo sapiens, Human Reference Atlas ASCT+B tables

Located in: Interfollicular Cortex; Paracortical Cord
Organ: lymph node
References: Kunicki MA, Amaya Hernandez LC, Davis KL, Bacchetta R, Roncarolo MG. Identity and Diversity of Human Peripheral Th and T Regulatory Cells Defined by Single-Cell Mass Cytometry. J Immunol. 2018 Jan 1;2001:336-346. https://doi.org/10.4049/jimmunol.1701025. Epub 2017 Nov 27. PMID: 29180490.; https://doi.org/10.4049/jimmunol.1701025

Gene markers (3):
- CCR7 (C-C motif chemokine receptor 7)
- CD3D (CD3 delta subunit of T-cell receptor complex)
- SELL (selectin L)

Protein markers (6):
CCR7+, CD28+, CD3+, CD4+, CD45RA+, CD8-
